# Fontaine progeroid syndrome

Organism: Rattus norvegicus
Source: Rat Genome Database disease ontology annotations
Evidence codes: ISO sequence orthology

A progeroid syndrome that is characterized by poor growth, abnormal skeletal features, and distinctive craniofacial features with sagging, thin skin, and decreased subcutaneous fat suggesting an aged appearance that is most pronounced in infancy and improves with time and that has material basis in heterozygous mutation in the SLC25A24 gene on chromosome 1p36.

Genes annotated directly (1):
- Slc25a24 (solute carrier family 25 member 24): ISO from OMIM; ISO from ClinVar PMID:25741868

Identifier: DOID:0051067
Synonyms: Congenital Progeroid Syndrome, Petty Type; CRANIOFACIAL DYSOSTOSIS, HYPERTRICHOSIS, HYPOPLASIA OF LABIA MAJORA, DENTAL AND EYE ANOMALIES, PATENT DUCTUS ARTERIOSUS, AND NORMAL INTELLIGENCE; Craniofacial dysostosis, patent ductus arteriosus, hypertrichosis, hypoplasia of labia majora, dental and eye anomalies; Fontaine Progeroid Syndrome; FPS; GCM syndrome
Parent terms: is a patent ductus arteriosus; is a progeria; is a hypertrichosis; is a Growth Disorders; is a Multiple Abnormalities; is a Craniofacial Abnormalities
